# ZBED9 (SCAN domain containing 3)

Organism: Homo sapiens
Source: ChEA3 tissue library, adipose
Content: genes co-expressed with the factor in samples of this tissue

Co-expressed genes (300):
HINT3 CCAR1 SIAE CCNL1 RACK1 RP11-701H24.9 ADCY9 UBAP2 AARS1P1 ABC8-43014700C16.1 AC005042.1 AC006335.10 AC006499.9 AC007322.3 AC007322.5 AC007742.3 AC008622.1 AC009121.1 LINC03052 AC010086.5 AC010141.8 AC010154.2 AC010518.3 AC011380.1 AC012363.1
AC016734.1 AC017019.1 AC018902.1 AC022210.1 AC026449.1 AC055866.1 AC063956.1 AC063956.2 AC069157.1 AC069499.1 AC073130.2 AC087651.1 AC091304.1 AC097463.2 AC098784.1 AC104581.1 AC105009.1 AC126407.1 AC127391.3 AF196972.10 AL049872.1 AL133475.1 AL135842.1 AL138751.1 AL158839.1
AL162426.1 AL356135.1 AP000350.7 AP001506.1 AP001888.1 BTG4P1 CDY12P CDY13P CDY15P CDY19P CDY8P CH17-184J24.2 CH17-184J24.3 CH17-184J24.4 CH17-184J24.5 CH17-220P3.1 CH17-220P3.2 CH17-220P3.3 CH17-223I5.1 CH17-223I5.7 CLUHP2 COX6CP8 CR759815.1 CR847794.1 CT476828.1
CT476828.10 CT476828.12 CT476828.13 CT476828.14 CT476828.15 CT476828.16 CT476828.17 CT476828.18 CT476828.19 CT476828.2 CT476828.23 CT476828.24 CT476828.25 CT476828.3 CT476828.4 CT476828.6 CT476828.7 CT476828.8 CT476828.9 CT47A10 CT47A2 CT47A3 CT47A4 CT47A5 CT47A6
CT47A8 CT47A9 CTA-125H2.3 CTD-2031P19.4 CTD-2057D4.2 CTD-2194M22.1 CTD-2230M5.1 CTD-2526A2.6 CTD-3216D2.4 CU104787.1 DASS-23B5.2 DAZ3 DEFB105B DEFB106B DEFB113 DEFB117 DNAJC19P3 DNM1P30 DUX4L10 DUX4L11 DUX4L12 DUX4L14 DUX4L15 DUX4L21 DBET
FABP5P13 FCF1P9 GNG5P1 GS1-309P15.3 GU182338.2 GU182343.7 GU182353.5 GU182354.3 GU182354.5 GU182355.5 GU182358.3 GU182360.3 HLA-N HSFY6P HSFY7P HSFY8P IGHD1-1 IGHD1-14 IGHD1-20 IGHD1-26 IGHD1-7 IGHD1OR15-1A IGHD1OR15-1B IGHD2-21 IGHD2OR15-2A
IGHD2OR15-2B IGHD3-16 IGHD3-22 IGHD4-11 IGHD4-17 IGHD4-23 IGHD4-4 IGHD4OR15-4A IGHD4OR15-4B IGHD5-12 IGHD5-18 IGHD5-24 IGHD5-5 IGHD5OR15-5A IGHD5OR15-5B IGHD6-13 IGHD6-19 IGHD6-25 IGHD6-6 IGHD7-27 IGHV1OR16-2 IGHVII-1-1 IGHVII-15-1 IGHVII-26-2 IGHVII-46-1
IGHVII-49-1 IGHVII-53-1 IGHVII-62-1 IGHVII-65-1 IGHVII-67-1 IGHVIII-22-2 IGHVIII-25-1 IGHVIII-26-1 IGHVIII-47-1 IGHVIII-5-1 IGHVIII-5-2 IGHVIII-67-2 IGHVIII-82 IGHVIV-44-1 IGKV1-22 IGKV1-35 IGKV2-19 IGKV2-38 IGKV2D-19 IGKV2D-36 IGKV3-34 IGLV3-30 IGLV3-31 IGLVI-42 IGLVIV-66-1
IGLVVI-22-1 KB-1582A10.2 KRT18P53 KRTAP19-10P KRTAP19-11P KRTAP19-9P KRTAP20-4 KRTAP9-10P KRTAP9-11P KSR1P1 LL22NC03-23C6.15 LL22NC03-84E4.8 MED13P1 MICG MOB1AP2 MRPS18BP1 MTCO1P56 MTCO2P32 MTCO3P46 MTND1P1 MTND2P3 MTND3P3 MTND6P1 NMTRS-TGA3-1 NUP210P2
OFD1P13Y OFD1P16Y OFD1P9Y OR2AD1P OR2AS2P OR2B4P OR4M2 OR5T1 OR5T2 OR5T3 OR8I4P PGBD4P5 PRAMEF28P PRAMEF35P PRYP2 RAB9AP2 RAB9AP5 RBBP4P6 RBMY2KP RBMY3AP REXO1L5P REXO1L9P RP1-197O17.3 RP1-300I2.3 RP1-37N7.7
RP1-66C13.1 RP1-66C13.2 RP1-81D8.6 RP1-85D24.4 RP1-91N13.1 RP11-105L10.1 RP11-108F14.1 RP11-110F24.1 RP11-118E9.1 RP11-12K11.1 RP11-1437A8.2 RP11-1437A8.7 RP11-144A16.5 RP11-145M9.2 RP11-147B8.2 RP11-147B8.3 RP11-157B13.10 RP11-17E15.1 RP11-192B18.1 RP11-196I18.2 RP11-19P22.3 RP11-23E10.5 RP11-23E10.7 RP11-248E9.4 RP11-25L5.2
RP11-265D19.8 RP11-266I3.7 RP11-27G13.5 RP11-31A23.1 RP11-324E6.8 RP11-338I24.1 RP11-344N17.13 RP11-359P18.8 RP11-363E6.1 RP11-366N18.5 RP11-370P15.1 RP11-373F14.1 RP11-373F14.2 RP11-378N18.1 RP11-395E19.5 RP11-401E14.3 RP11-421B23.2 RP11-429G17.2 RP11-432M8.21 RP11-432M8.4 RP11-435I10.6 RP11-448N11.3 RP11-453N3.7 RP11-463J7.3 RP11-467N20.6
